Disease: schwannomatosis 2
Species: Danio rerio
Database: Alliance of Genome Resources disease annotations
Description: A schwannomatosis that has material basis in germline heterozygous mutation in the LZTR1 gene on chromosome 22q11.2.
Identifier: DOID:0070481
Synonyms: LZTR1-related schwannomatosis; SWN2
Parent terms: is a schwannomatosis
Evidence codes: IEA electronic annotation

Associated genes (1):
- lztr1 (leucine zipper like post translational regulator 1): implicated via orthology, IEA based on LZTR1 (Hsa)
